Regulator (lncRNA or gene): SENEBLOC
Species: Homo sapiens
Database: LncTarD

Positively regulated targets (1):
- HDAC5 (histone deacetylase 5): Senescence, ceRNA(miR-3175), senescence(-); PMID 32030426

Negatively regulated targets (1):
- CDKN1A (cyclin dependent kinase inhibitor 1A): Senescence, histone modification, senescence(-); PMID 32030426

Targets, other relation (2):
- MDM2 (MDM2 proto-oncogene): Senescence, interact with protein, senescence(-); PMID 32030426
- TP53 (tumor protein p53): Senescence, interact with protein, senescence(-); PMID 32030426
